Organism: Mus musculus
Source: Alliance of Genome Resources curated wild-type expression
Aspect: anatomical structure

Genes expressed here (1):
- Htr2c (5-hydroxytryptamine (serotonin) receptor 2C): (TS19, immunohistochemistry) PMID:10978843

Structure: myelencephalon basal plate mantle layer
Identifier: EMAPA:17089
Parent terms: part of myelencephalon basal plate
